Crunomys bartelsii: curated Gene Ontology annotations
Source: UniProt-GOA
Evidence codes: ISS sequence or structural similarity

mitochondrial inner membrane (cellular component, GO:0005743)
- MT-CO2 (Cytochrome c oxidase subunit 2): located in, ISS

respiratory chain complex IV (cellular component, GO:0045277)
- MT-CO2: part of, ISS

cytochrome-c oxidase activity (molecular function, GO:0004129)
- MT-CO2: enables, ISS; contributes to, ISS
